# chloroplast relocation

Organism: Arabidopsis thaliana
Source: Gene Ontology annotations
Aspect: biological process
Evidence codes: IBA biological aspect of ancestor; IEA electronic annotation; IGI genetic interaction; IMP mutant phenotype; TAS traceable author statement

The process in which chloroplasts in photosynthetic cells migrate toward illuminated sites to optimize photosynthesis and move away from excessively illuminated areas to protect the photosynthetic machinery.

Genes annotated directly (8):
- PHOT1 (phototropin 1): involved in, IEA
- CHUP1 (Hydroxyproline-rich glycoprotein family protein): acts upstream of or within, IMP PMID:18715957 | involved in, IBA
- PMI1 (plastid movement impaired1): acts upstream of or within, IMP PMID:16113226 | involved in, IMP PMID:25154696; IMP PMID:26324877
- AT5G20610 (EEIG1/EHBP1 protein amino-terminal domain protein): acts upstream of or within, IGI with PMI1 PMID:26324877 | involved in, IMP PMID:26324877
- AT1G64500 (Glutaredoxin family protein): acts upstream of or within, IMP PMID:21185188
- FTSZ1-1 (homolog of bacterial cytokinesis Z-ring protein FTSZ 1-1): involved in, IMP PMID:16113226
- FKF1 (flavin-binding, kelch repeat, f box 1): acts upstream of or within, IMP PMID:36771626
- PHOT2 (phototropin 2): acts upstream of or within, TAS PMID:11992825 | involved in, IEA

Further genes annotated to more specific terms (22):
AT1G45545, KAC2, AT4G33390, PMI2, AT3G56270, AT1G12150, WEB1, KAC1, AT2G38370, AT2G40480, PP2A-2, AT4G17210, AT5G55860, RPT2, AT5G67385, PMI15, AT1G58070, AT3G51720, AT3G13190, AT3G49970, JAC1, AT5G42880

Identifier: GO:0009902
Synonyms: chloroplast movement
Parent terms: is a chloroplast organization; is a chloroplast localization; is a establishment of plastid localization
Child terms with annotated genes: chloroplast avoidance movement (22); chloroplast accumulation movement (22)
